microRNA set: Meg3
Species: Mus musculus
Database: miEAA, NPInter mature

microRNAs (5):
- mmu-miR-1251-5p
- mmu-miR-147-3p
- mmu-miR-16-5p
- mmu-miR-210-3p
- mmu-miR-214-3p
